Set: GTEx Colon 20-29 vs 70-79
Species: Homo sapiens
Database: Enrichr library GTEx Aging Signatures 2021
Set type: genes differentially expressed between older and younger samples
Resource: https://gtexportal.org/

Up-regulated or higher (250):
ABCB5 ADRA1D ALAS2 ANGPT2 ANGPTL7 ANKRD18B ANKRD20A17P AQP7P2 ARHGEF26-AS1 ARMC3 ASAP1-IT2 ASPN BTNL9 C10orf67-AS1 CACNA2D3-AS1 CACNG4 CADM2 CARTPT CCDC178 CDH19 CDH2 CDHR3 CDKN2A CHI3L1 CHL1-AS2
CHST9 CLEC4F CNGA3 CNTN6 COL22A1 COL8A1 COMP CRTAC1 CRYAB CSP2 CT45A11P CT66 CTXN1 DAB1 DBX2 DEPP1 DES DKK2 DLX6 DMRT3 DPT DPYS DRC1 DUXAP8 EGR4
ELOBP3 EMX2OS ERICH2 ESM1 ESRRB EYA4 F8 FAM138B FAM153CP FAM187B FCGR3B FGF1 FGF12 FGFBP2 FMO2 FMO3 FNDC1 FOXD1 FOXD3 FOXD3-AS1 GABRA5 GFRA3 GLB1L3 GLIPR1L2 GPM6A-AS1
GPM6B GPR12 GRIA1 GSC H19 HBA1 HBA2 HBB HBD HBG2 HBM HLA-V HMCN1 HMX1 HOATZ HOXC10 HOXC6 HOXC8 HRAT17 HRH4 HS3ST4 HSPB6 IFITM4P IGF2-AS IL6-AS1
INHBB INSYN2B IQCF1 KERA KIAA1549L KLHDC8A LINC00313 LINC00323 LINC00462 LINC00466 LINC00924 LINC01085 LINC01097 LINC01198 LINC01354 LINC01505 LINC01563 LINC01638 LINC01697 LINC01778 LINC01799 LINC01987 LINC02078 LINC02274 LINC02388
LINC02714 LINC02872 LMCD1-AS1 LOC100133920 LOC100506474 LOC101927392 LOC101927533 LOC101927661 LOC105371855 LOC389895 LOC730668 LRAT LRRIQ1 LRRTM4 LYPD1 MAB21L1 MARCHF10 MEGF10 MEOX2 MGP MORN5 MROH2B MTHFD2P1 MYOT NKAIN4
NOX4 NPC1L1 NPTX2 NRXN1 NRXN3 NTM NTRK1 OR13J1 OR1E1 OXCT1-AS1 PAGE2 PART1 PCDH10-DT PCP4 PDGFRL PENK PGM5P3-AS1 PLA2G5 PLP1 PLS3-AS1 PMP2 POU3F4 PP12613 PPIAP39 PPM1K-DT
PTCHD4 PTHLH PTPRZ1 PTTG2 PURPL RASGEF1C RETN RGS8 RHAG RHOG2P RN7SL868P RORB RPL13AP12 RPL17P50 RPL7L1P9 RPL7P3 RPS16P4 RTL3 S100B SAP30-DT SERPINB11 SERTM2 SFRP2 SFRP5 SHC4
SHISA9 SLC16A12 SLC35F1 SLC4A1 SLC5A7 SLN SMCO2 SMIM43 SNAP25-AS1 SNCA-AS1 SNORD14E SNX31 SOX1 SOX1-OT SOX2 SOX2-OT SPACDR SPEF1 SPMIP8 SPP1 SPX SRARP ST6GALNAC4P1 STC1 STC2
STON1-GTF2A1L SUPT20HL1 SUPT20HL2 TAFA5 TBX5 THBS4 THNSL2 TMEM252-DT TMEM71 TNNT3 TPPP3 TSHZ2 TXLNB UTS2B VN1R85P VSTM2B WDR86-AS1 WFDC1 WNT2 WSCD2 WT1 WT1-AS XKR4 ZFHX4-AS1 ZNF676

Down-regulated or lower (250):
A1CF, ADAMDEC1, ADGB, ADGRG7, ADIPOQ, ADTRP, AGR2, AGR3, ALPI, AMN, ANKRD22, ANKRD40CL, ANKS4B, AOC1, AP1M2, AQP8, ARHGEF38, ARL14, ATP10B, ATP2C2, B3GNT3, B3GNT6, B4GALNT2, BCL2L14, BEST2,
BEST4, BICDL2, BNIP5, BTNL3, BTNL8, C1orf210, C3orf85, C9orf152, CA1, CA12, CA7, CAPN13, CAPN8, CBLC, CCL15, CCL20, CD177, CDH1, CDH17, CDHR1, CDHR2, CDHR5, CDX1, CDX2, CEACAM5,
CEACAM6, CEACAM7, CES3, CFTR, CHP2, CLCA1, CLCA4, CLDN3, CLDN4, CLDN7, CLDN8, CLRN3, COL17A1, COXFA4L3, CTSE, CWH43, CYP2B6, DDC, DHRS9, DMBT1, EFNA2, EHF, ELF3, ENTPD8, EPCAM,
EPS8L3, ERN2, ESRP1, ESRP2, F2RL1, FABP1, FABP2, FAM3D, FCGBP, FER1L6, FFAR4, FGFBP1, FOXA1, FOXA2, FUT3, FUT6, FYB2, GAL3ST2, GALNT5, GCG, GCNT3, GDA, GDPD2, GGT6, GJB1,
GPA33, GPR15LG, GPX2, GRHL2, GUCA2A, GUCA2B, GUCY2C, HEPACAM2, HES2, HHLA2, HMGCS2, HNF1A-AS1, HNF4A, HOXB-AS4, HOXB13, HOXB9, HSD11B2, IGSF9, IHH, ILDR1, ISX, ITLN1, IYD, KDF1, KLK1,
KRT19, KRT20, LAD1, LCN2, LEFTY1, LGALS4, LGALS9C, LINC00261, LINC00668, LINC01559, LINC02023, LINC02441, LINC02894, LIPH, LOC101928881, LOC105375431, LRIT2, LRRC19, LRRC26, LRRC31, LYPD8, MEP1A, MISP, MOGAT2, MOGAT3,
MS4A12, MUC12, MUC13, MUC17, MUC2, MUC4, MUC5B, MYO1A, NAT2, NEU4, NHERF4, NIPAL1, NMRAL2P, NOX1, NR1I2, NXPE1, NXPE2, NXPE4, OTOP2, OVOL2, PADI2, PCK1, PHGR1, PI3, PIGR,
PKP3, PLA2G4F, PLEKHG6, PLS1, PPP1R14D, PRAC1, PRR15L, PRSS8, PYY, REG4, RETNLB, RN7SKP127, RNF128, RNF186, RXFP4, SACK1B, SACK1E, SATB2-AS1, SCGB2A1, SCNN1G, SERPINA6, SHH, SI, SLC13A2, SLC17A4,
SLC26A3, SLC27A2, SLC39A5, SLC44A4, SLC5A1, SLC6A19, SLC6A7, SLC9A2, SMIM22, SMIM24, SMIM32, SOWAHB, SPACA4, SPDEF, SPIB, SPINK1, ST14, SULT1B1, TFCP2L1, TFF1, TINAG, TJP3, TM4SF5, TMC5, TMEM125,
TMEM171, TMEM238L, TMEM45B, TMEM72, TMEM82, TMIGD1, TMPRSS2, TMPRSS4, TMT1B, TRIM31, TSPAN1, TSPAN8, TTC6, TUBAL3, UGT1A1, UGT1A10, UGT1A8, UGT2A3, UGT2B15, UGT2B17, UGT2B7, URAD, VIL1, XDH, ZG16
